Gene set: TG(18:1(11Z)/16:0/20:1(11Z))
Species: Homo sapiens
Database: Harmonizome dataset HMDB Metabolites of Enzymes
Link: http://www.hmdb.ca/metabolites/HMDB49116
Set type: metabolite
Association: protein-metabolite associations by manual literature curation
Measurement: association by literature curation

Genes (34):
APOA1, APOA4, APOA5, APOB, APOC3, APOE, CD36, CEL, CES1, CETP, CPT1A, CPT1B, CPT2, DGAT1, DGAT2, LIPA, LIPC, LIPE, LIPF, LIPG, LPL, MGLL, MOGAT1, MOGAT2, MOGAT3,
MTTP, P4HB, PLB1, PNLIP, PNLIPRP1, PNLIPRP2, PNPLA3, PNPLA4, SLC27A1
